Organism: Xenopus laevis
Source: Gene Ontology annotations
Aspect: biological process
Evidence codes: IEA electronic annotation

Genes annotated directly (2):
- sbno2.L (strawberry notch homolog 2 L homeolog): acts upstream of or within, IEA
- sbno2.S (strawberry notch homolog 2 S homeolog): acts upstream of or within, IEA

Further genes annotated to more specific terms (3):
il6st.L, stat3.2.L, stat3.L

GO term: cellular response to interleukin-6
Any process that results in a change in state or activity of a cell (in terms of movement, secretion, enzyme production, gene expression, etc.) as a result of an interleukin-6 stimulus.
Identifier: GO:0071354
Synonyms: cellular response to IL-6
Parent terms: is a response to interleukin-6; is a cellular response to cytokine stimulus
Child terms with annotated genes: interleukin-6-mediated signaling pathway (3)
